# Meibomian gland degeneration

Organism: Mus musculus
Source: Mouse Genome Informatics, Mammalian Phenotype annotations of single-gene genotypes

a retrogressive impairment of function or destruction of the meibum-secreting modified lobulated sebaceous glands located at the rim of the eyelids inside the tarsal plate

Genes whose perturbation gives this phenotype (1):
- Awat2 (acyl-CoA wax alcohol acyltransferase 2): Awat2<tm1.2Golc>/Awat2<tm1.2Golc> PMID:32851726; Awat2<tm1.2Golc>/Y PMID:32851726

Identifier: MP:0014154
Synonyms: tarsal gland degeneration
Parent terms: is a abnormal Meibomian gland morphology
